Disease: Hypotonia-cystinuria syndrome
Species: Homo sapiens
Database: Orphanet rare diseases and associated genes
Description: A rare, genetic disorder of amino acid absorption and transport, characterized by generalized hypotonia at birth, neonatal/infantile failure to thrive (followed by hyperphagia and rapid weight gain in late childhood), cystinuria type 1, nephrolithiasis, growth retardation due to growth hormone deficiency, and minor facial dysmorphism. Dysmorphic features mainly include dolichocephaly and ptosis. Nephrolithiasis occurs at variable ages.
Identifier: ORPHA:163690
Parent terms: is a Hypotonia-cystinuria type 1 syndrome

Associated genes (2):
- PREPL (prolyl endopeptidase like): role in the phenotype, PMID:16385448
- SLC3A1 (solute carrier family 3 member 1): role in the phenotype, PMID:16385448
